Organism: Homo sapiens
Source: GenCC gene-disease validity submissions

Genes (1):
- DALRD3 (DALR anticodon binding domain containing 3): limited (autosomal recessive, Illumina) PMID:32427860; limited (unknown, Labcorp Genetics (formerly Invitae)) PMID:32427860; moderate (autosomal recessive, PanelApp Australia) PMID:32427860 PMID:39482881

Disease: developmental and epileptic encephalopathy, 86
Identifier: MONDO:0030054
